Organism: Homo sapiens
Source: miEAA, miRTarBase mature

microRNAs (8):
hsa-miR-652-3p, hsa-miR-19b-3p, hsa-miR-3606-3p, hsa-miR-513a-3p, hsa-miR-513c-3p, hsa-let-7e-5p, hsa-miR-1298-5p, hsa-miR-335-3p

microRNA set: TMEM107
